Organism: Canis lupus familiaris
Source: Gene Ontology annotations
Aspect: biological process
Evidence codes: IBA biological aspect of ancestor; IEA electronic annotation

Genes annotated directly (3):
- ERBB4 (erb-b2 receptor tyrosine kinase 4): involved in, IEA
- NRG2 (neuregulin 2): involved in, IBA
- NRG3 (neuregulin 3): involved in, IEA

Further genes annotated to more specific terms (2):
EREG HBEGF

GO term: ERBB4 signaling pathway
The series of molecular signals initiated by binding of a ligand to the tyrosine kinase receptor ERBB4 on the surface of a cell, and ending with the regulation of a downstream cellular process, e.g. transcription.
Identifier: GO:0038130
Synonyms: ERBB4 signalling pathway; HER4 signaling pathway; receptor tyrosine-protein kinase erbB-4 signaling pathway
Parent terms: is a ERBB signaling pathway
Child terms with annotated genes: ERBB2-ERBB4 signaling pathway (3); ERBB4-ERBB4 signaling pathway (2)
